Gene set: Tibia
Species: Homo sapiens
Database: Enrichr library Jensen TISSUES
Set type: genes or proteins expressed in a tissue or cell type
Resource: http://tissues.jensenlab.org/

Genes (71):
SPARC, BGLAP, TWIST1, IHH, MIR155HG, PTH1R, IGFBP3, HYLS1, PTHLH, CNOT8, SOX9, TRD-GTC9, BCS1L, LAX1, PTH, ACP5, SOST, BMP2, HPSE2, SPP1, TKTL1, BMP7, TNF, CWC22, TAC1,
ZNF592, ACAN, MMP13, ALAD, C6orf15, LEP, SLC7A11, FGF2, LCTL, IGF1, IL1B, BHLHA9, RUNX2, MGAM, VEGFA, GSTO1, KLHDC2, SRCIN1, COMP, LMBR1, TNFRSF11A, FMOD, PTN, IL6, CALCA,
ZDHHC2, CTSK, NF1, GDF5, VDR, CRP, ARHGEF10, ADAMTS5, TNFSF11, TNFRSF11B, TAF8, MMP3, MSLNL, CAPN15, COL2A1, NOTCH1, KRT86, SP7, INS, TGFB1, IBSP
